Organism: Caenorhabditis elegans
Source: WormEnrichr library GO Biological Process AutoRIF
Set type: genes linked to the term through PubMed papers that mention both

Genes (159):
F46C5.9, skn-1, lig-4, hsp-12.6, ubc-20, tiar-2, hsp-16.2, tir-1, atp-1, ced-9, laf-1, gtr-1, daf-10, hsb-1, casy-1, flp-13, cebp-1, daf-2, daf-9, mev-1, F15E6.3, mtl-1, lin-35, crh-1, daf-12,
ftt-2, cmk-1, akt-1, atad-3, osg-1, unc-68, snpc-4, C25G6.3, ubc-18, hpl-2, fic-1, sir-2.1, xbp-1, elc-2, nhl-1, myo-3, hsf-1, unc-13, pqm-1, fkb-4, icd-1, fzo-1, pld-1, sbt-1, egl-19,
hsp-6, iff-1, atf-7, cul-6, dkf-2, glp-4, elt-2, ilys-2, ikb-1, gcy-31, ctl-1, gcn-2, hmg-1.2, pat-3, exc-4, mec-4, rnf-121, sip-1, tph-1, tiar-1, exl-1, glod-4, unc-45, cep-1, ced-3,
rsks-1, eat-2, frpr-4, eat-3, H08J11.2, cebp-2, pha-4, bmk-1, rho-1, mics-1, ins-7, cgh-1, rnf-1, moa-1, ins-1, ubc-22, hsp-4, mpk-1, ttx-3, vang-1, hsp-70, daf-7, tsp-15, baf-1, age-1,
ser-1, dpff-1, unc-54, apl-1, clec-60, dod-22, pdr-1, cbp-1, hsp-90, daf-41, fsn-1, prk-2, zip-4, flp-6, zip-2, vbh-1, ser-4, pek-1, chn-1, ctl-3, hif-1, nurf-1, hsp-16.1, C09F5.1, atg-16.2,
rpl-18, osm-11, rpn-10, sepa-1, sir-2.4, dod-24, yap-1, sfa-1, prmt-1, Y94H6A.7, smo-1, lgg-1, isp-1, nhr-85, nog-1, sod-3, moa-2, hsp-1, atg-13, sqst-1, unc-43, wts-1, hpl-1, pat-10, bec-1,
daf-16, mlc-1, daf-19, tax-6, jmjd-3.1, nuo-6, pash-1, vhl-1, aak-2

Gene set: cellular response to heat (GO:0034605)
